Organism: Caenorhabditis elegans
Source: WormEnrichr library GO Molecular Function AutoRIF Predicted zscore
Set type: genes predicted for the term from their co-expression with genes already linked to it

Genes (200):
Y39G10AR.11, daf-19, rbc-1, crb-1, chts-1, ZK287.1, let-526, syd-1, F46H5.4, lin-14, apl-1, ptp-1, agr-1, syg-2, tol-1, lrch-1, rpm-1, mapk-15, unc-5, unc-73, klc-2, W06H8.6, cbp-1, lgl-1, syg-1,
shn-1, F57A8.1, tln-1, zfh-2, tag-278, wdfy-3, src-1, unc-83, ldb-1, din-1, ceh-20, rga-9, spc-1, mab-20, mig-15, attf-4, F54E4.3, dsh-1, zag-1, kpc-1, osg-1, K09F5.6, ncx-3, C06B8.7, gpb-1,
F47G4.4, F26F12.3, sma-1, F07C6.4, gei-4, nab-1, F14B4.1, sam-10, egl-27, sax-7, chd-7, cdh-9, unc-53, madd-2, syd-2, ten-1, cdh-4, sup-26, apa-2, grdn-1, lrp-2, B0198.3, daf-3, F10G8.8, clec-78,
F52G3.1, cnt-2, elks-1, T28D6.4, tub-2, egl-19, sup-37, dpy-22, ephx-1, cdh-3, zoo-1, unc-33, atgp-1, miz-1, sdn-1, Y67D8C.9, afd-1, bam-2, dip-2, exc-7, frm-5.1, myrf-2, cam-1, igcm-3, unc-6,
F54C8.6, dgn-1, ttx-1, lad-2, set-19, dpy-27, Y54G2A.26, pac-1, nsy-1, che-3, vab-3, ncam-1, Y64G10A.7, sad-1, plx-2, dpy-21, lin-59, cdh-1, slo-1, F25F8.1, R03H10.2, cfi-1, max-1, coh-1, bug-1,
gogo-1, hlb-1, pqn-41, rig-3, C29H12.6, C02B10.3, rsf-1, dex-1, fmil-1, frm-3, nrx-1, toe-4, ftt-2, W03G11.4, nlr-1, ptrn-1, R04E5.8, unc-16, Y75B8A.6, alg-1, vab-1, fmi-1, unc-44, ajm-1, ttbk-7,
cls-3, K10C3.4, gei-8, F28E10.1, F33G12.6, ttyh-1, ptp-3, lin-17, unc-70, jph-1, kal-1, daf-1, dep-1, jac-1, ddr-2, C35E7.4, mig-38, jmjd-3.1, ctbp-1, unc-51, rig-1, egl-30, unc-2, aex-3, zfp-1,
lrk-1, ebax-1, scd-1, sax-3, C11E4.6, Y43F8C.3, set-16, F11D5.1, plx-1, F53B3.5, chd-3, dys-1, dlg-1, sma-9, toca-1, hda-4, lron-11, magi-1, hbl-1, hmr-1, unc-34, ddr-1, grk-1, mig-10, fln-2

Set: Rac GTPase binding (GO:0048365)
